# hsa-miR-3611

Organism: Homo sapiens
Source: ENCORI (starBase), predicted sites supported by Argonaute CLIP-seq

Targets (331):
RIMKLB, CEP135, PLCXD3, CPT1A, HOXD1, ZNF254, NIBAN1, BMPR2, FLNA, DUSP1, SEC24A, AC132217.2, MFHAS1, ARL4C, RBM12B, MAPK8, MSL1, PPP1R2, FOXN2, THRB, SHOC2, KLHL24, TET3, LY75, EIF5,
ACBD5, CLDND1, PRKAR1A, WDR89, ADGRL4, TEAD1, MRPS6, AP1S2, EIF4G2, ONECUT2, ALDH18A1, DMAC1, DEK, TMEM245, ABHD6, EFR3A, STAG2, FGD6, CLIP1, AMFR, RASAL2, PALM2AKAP2, CTTNBP2NL, PHACTR2, B4GALT5,
MBNL1, SETD7, SIAH2, ZC3H12C, SMURF2, JPT1, CBL, SNX1, MANEA, KLHL28, RER1, SNRPB2, ZBTB37, BTBD1, PHF6, FADS2, PRLR, RAB39B, PPP1R12A, GSPT1, CD47, MAP2K1, DCUN1D1, SLC5A3, MTPAP,
NCBP2, VCL, CNTLN, APPL1, RNF144A, FZD5, SMIM13, IGF2, ZEB1, TAPT1, MAPK1, PDE4D, NETO2, HMGA1, NBPF10, SF3B1, TRIM65, RPL15, TRIM33, ZNF253, ARL1, MAP9, ZMPSTE24, SGMS2, ATP2A2,
TECRL, GNG12, INS-IGF2, IL6ST, ETF1, GPM6B, RDX, IREB2, TRAM1, MCPH1, ATP13A3, LRRC8C, NRXN1, NUBPL, SEMA3C, SESN3, TMEM170B, LRRC3, REEP3, STMP1, POU2F1, RDH11, NEBL, PTEN, NCOA3,
OSBPL8, RNASEH2C, MAP3K1, NOTCH2, VXN, FAM76B, RAMAC, CELF1, WNT5A, ANKRD11, ALDH5A1, DDX5, FZD6, CDK13, SEPTIN11, PCGF3, APOLD1, SPCS3, GSE1, ARHGAP32, RYBP, NTRK3, FYTTD1, NEK9, FERMT1,
FBXO3, GNG10, PTBP3, LARP4, POLK, SEC62, USP9Y, LRRC8B, SLC2A12, NABP1, APTX, GNG5, TRAPPC8, MDM2, ZNF561, PPM1A, TNKS, VPS36, DUSP3, C1GALT1, MACIR, TJP1, SLC19A2, ZFX, ZNF292,
C5orf24, PBX1, STEAP2, ANTXR1, RC3H1, ARHGEF12, GABRB2, WDR36, SNRPD1, SGMS1, XPO1, SPRED1, PRRG1, STAT1, GSK3B, CDC5L, HNRNPR, CDK17, AHCTF1, RIMS3, ZNF398, PTK2, PDXDC1, RAB3C, ATM,
REST, TMTC2, TIPRL, PSMC2, DDX21, JPH1, HNRNPU, SP1, NUDT21, ZNF618, SLC30A1, TRIB1, INSR, AMOTL1, RNF38, DDI2, GAB1, CBLB, MYBL1, CKS2, ZFYVE1, ATL2, POLR3F, TPTE, EXOC5,
ZNF652, NOAZFP, ARPP19, KIAA1549, ZDHHC21, SPPL2A, TMEM263, EEA1, PRKAA2, ABI2, CYB5B, CACNA2D1, USP8, PTTG1IP, NEDD4, TRMT1L, TOX4, NRN1, TAOK1, BACH2, ALG9, PPP1R12B, MTMR12, APBB2, SLC4A7,
DNAJC25-GNG10, IARS1, RBAK, TFAM, ERGIC2, PDE8A, HSPA12A, TMCC3, OSR2, ENC1, SSR1, WWC2, NR1D2, SHPRH, STT3B, NHLRC2, IRS2, KHSRP, OLR1, ELOC, DUSP16, DIMT1, TMEM43, WASHC4, ATL3,
SLC35F5, MBNL3, AGPAT5, SERTAD2, ZNF24, CRTAP, ANKRD17, SLC30A7, NFIA, SDE2, RAB3B, GDA, SLC35A5, UNC13B, SYPL1, BTBD10, ZMAT3, TLK2, AGPS, CDKN2AIP, KATNBL1, LMAN1, RALYL, ATXN2, IRS1,
GABARAPL2, CDC42EP3, CISD1, PUM2, SNRK, CHRAC1, UBR7, MPZL2, PLCL2, RPS6KC1, TIMM10B, ZNF780A, SPARC, PTPRG, ACVR1, CAMSAP2, SCN2A, CEP85L, PLSCR1, ZNF268, NDRG1, AC009879.3, DYRK2, DNAJB4, RGS5,
PIAS3, JAK2, ATAD1, CALD1, MTMR2, CD46
